Organism: Mus musculus
Source: miEAA, GO Annotations indirect mature

microRNAs (4):
mmu-miR-15a-5p, mmu-miR-181a-5p, mmu-miR-301b-3p, mmu-miR-362-5p

microRNA set: regulation of fever generation (GO:0031620)
